Organism: Homo sapiens
Source: ChEA3 tissue library, lung
Content: genes co-expressed with the factor in samples of this tissue

Co-expressed genes (300):
CREB3L4, KCNN4, AQP5, SOX10, GMDS, PPP1R1B, CLDN10, SLC4A11, CALML5, NPY1R, PRR27, GLP1R, FAM3D, EPHB3, FOXC1, SPTSSB, EHF, RP11-276H19.4, CLPSL1, ROPN1B, PRLR, ROPN1, OXGR1, PRELID3BP4, FDCSP,
OR7E156P, VTCN1, PAIP1, NMRAL1, ERBB3, ZG16B, ELF5, SOX8, AP000344.4, SLC5A8, CRACR2B, BARX2, TDRD5, OTX1, DDR1, TTYH1, CES5AP1, SLC12A2, VSIG10L, HOXC12, GRHL1, PPP1R1A, CD24, NET1, KRTAP21-1,
MELTF, C6orf141, PROM1, ATP6V0A4, KRT33A, BNIP3P33, SFRP1, RGL2, ELAPOR1, HOXC13, PADI2, EPCAM, DSP, GABRR1, OR7E140P, GLYR1, KCNS1, NDRG2, SMIM22, ALDH3B2, SAYSD1, MIA, DSC2, UBN1, KRT23,
ALDH9A1, PHB1P4, CD164, IL17RC, DTNB, CEACAM1, NECTIN4, FAIM2, GSTA3, RP11-666A20.3, LMO4, OR7E149P, PLPP2, NPY5R, AP000350.8, TLX1, BASP1P1, OR2B8, ODAM, ARFIP2, OR7E110P, CRISPLD1, ATL2, PRSS16, TMEM8B,
KCNK5, TOMM6, PERP, SLC14A1, TMEM267, TMEM123, DEPTOR, CILK1, RP11-459D22.1, ZPLD1, MKS1, CHRM3, TMEM205, OCIAD2, PALMD, PRSS8, SLC5A1, HEBP2, OBP2B, GGCT, KRTCAP3, COA3, COXFA4, TRAF4, BIK,
NDUFB9, DNAJA3, B3GNT3, DZIP1, CCDC160, GALNT13, EIF6, SNRPC, NELFE, RPS6, CSN2, S100A16, PSMG3, TMEM92, EIF2A, TAF11, OR7E155P, ZSCAN16, MRPS24, ATP5MC1, PDCD6, TOM1L1, SLC67A1-AS, TH, STYXL1,
COL9A3, BANF1, MANSC1, IL17RE, NUDT16L1, RAB3D, SYT7, ATRAID, TMEM147, RTN4RL1, OR7E115P, ARMCX5, RP11-574M7.2, SLC35F2, QPCT, S100A1, PABPC1L2B, PACSIN1, ALG1, KRT10-AS1, ALDH5A1, LHFPL1, TMEM14C, SPINT2, GOLT1A,
TSPAN6, BUD23, MRPL36, PPM1L, TFPT, MRPL15, ITGA6, BUD31, HID1, CHRM1, KCTD14, MRPL58, PSENEN, ERAL1, PSMA2, DPY30, PLEKHB1, NDUFA13, SLC25A5, COMMD2, LSM2, NME1, ZNF679, HINT2, HOXC11,
KB-1269D1.8, UQCC4, QDPR, TNFRSF6B, MRPL27, HIKESHI, NDUFB7, PSPHP1, ZP3, ATP1A1, EEF2KMT, HIP1R, SERP1, RASGEF1C, NDUFS3, ATF6B, IL17RD, NDUFAB1, TM9SF2, FBXO4, RPP40, RP11-208G20.2, TRAPPC6A, PAM16, PSMB1,
MRPS7, RP11-640I15.2, ARFGAP3, VANGL2, RP11-674E16.1, MRPL21, SRPRB, MTCH2, MRPL13, PRDX3, MPZL1, DCTPP1, CH17-13I23.3, SELENOH, RPP21, MDH1, SYNE4, YIF1A, MRPS12, NEDD8, BEND7, KRT6B, TIMM10, AIMP2, UQCRQ,
FAHD2B, CRB3, BZW2, RPS10, PIAS3, ADIRF, CLSTN1, MIA-RAB4B, CARMIL1, DBNDD2, VPS52, PSMC4, MICOS13, THYN1, RP11-646D13.1, SNRPD2, FAM27B, DDAH2, RP11-270C12.3, MMUT, MRPL22, BEX2, MTMR12, METTL5, PAK1IP1,
C11orf98, GJB6, PRDX2, AC254560.1, NOP16, TMEM254, ZNRD2, ST3GAL4, UQCC3, HMBS, PSMB6, ALG5, AL137860.1, SELENOV, PRSS3, ACY3, SERTAD4, TIMM23, CFAP298, PTH2R, YIPF1, AC007326.1, PSMD13, REEP6, RP11-178C3.1

Transcription factor: SPDEF (SAM pointed domain containing ETS transcription factor)
